# proteasome localization (GO:0031144)

Organism: Homo sapiens
Source: miEAA, GO Annotations indirect mature

microRNAs (85):
hsa-let-7a-5p hsa-let-7b-5p hsa-let-7c-5p hsa-let-7d-5p hsa-let-7e-5p hsa-let-7f-5p hsa-let-7g-5p hsa-let-7i-5p hsa-miR-1-3p hsa-miR-1294 hsa-miR-1303 hsa-miR-130a-3p hsa-miR-130b-3p hsa-miR-142-3p hsa-miR-193b-5p hsa-miR-197-3p hsa-miR-202-3p hsa-miR-216b-3p hsa-miR-301a-3p hsa-miR-301b-3p hsa-miR-302a-3p hsa-miR-302b-3p hsa-miR-302c-3p hsa-miR-302d-3p hsa-miR-302e
hsa-miR-30c-5p hsa-miR-3117-5p hsa-miR-3120-5p hsa-miR-3159 hsa-miR-3190-5p hsa-miR-331-5p hsa-miR-339-5p hsa-miR-3654 hsa-miR-3666 hsa-miR-372-3p hsa-miR-373-3p hsa-miR-411-5p hsa-miR-423-3p hsa-miR-4295 hsa-miR-4301 hsa-miR-4316 hsa-miR-4435 hsa-miR-4438 hsa-miR-4458 hsa-miR-449b-3p hsa-miR-4500 hsa-miR-454-3p hsa-miR-454-5p hsa-miR-4637 hsa-miR-4638-3p
hsa-miR-4659a-5p hsa-miR-4659b-5p hsa-miR-4662a-5p hsa-miR-4668-3p hsa-miR-4671-3p hsa-miR-4677-3p hsa-miR-4678 hsa-miR-4755-3p hsa-miR-4776-3p hsa-miR-483-5p hsa-miR-520a-3p hsa-miR-520b-3p hsa-miR-520c-3p hsa-miR-520d-3p hsa-miR-520e-3p hsa-miR-5580-5p hsa-miR-5590-5p hsa-miR-5687 hsa-miR-606 hsa-miR-6070 hsa-miR-6073 hsa-miR-619-5p hsa-miR-642b-5p hsa-miR-6504-3p hsa-miR-6757-3p
hsa-miR-6762-3p hsa-miR-6777-3p hsa-miR-6793-3p hsa-miR-6832-5p hsa-miR-6845-3p hsa-miR-6883-3p hsa-miR-6888-3p hsa-miR-6895-3p hsa-miR-7151-3p hsa-miR-98-5p
